Organism: Sus scrofa
Source: Gene Ontology annotations
Aspect: biological process
Evidence codes: IBA biological aspect of ancestor; IEA electronic annotation; ISS sequence or structural similarity

Genes annotated directly (3):
- STAT1 (signal transducer and activator of transcription 1): involved in, ISS; IBA; IEA
- STAT5A (signal transducer and activator of transcription 5A): involved in, IBA; ISS
- STAT5B (signal transducer and activator of transcription 5B): involved in, ISS; IBA

Genes annotated directly: involved in, IEA (26):
IL6, IL13, CD40, FGFR3, IL12B, IL6ST, IL23A, IL5RA, IL28B, IL4, ERBB4, IL2RG, TNFRSF1A, IL13RA1, CSF2, LEP, LOC102161030, IL31RA, IL5, IFNAR1, IFNAR2, IL4R, SOCS5, CTR9, IL29,
TYK2

Genes annotated directly: involved in, IBA; IEA (6):
CLCF1 CSF2RB JAK1 JAK2 JAK3 STAT2

Genes annotated directly: involved in, IBA (4):
A0A4X1TMD3, STAT3, CNTF, CTF1

GO term: cell surface receptor signaling pathway via JAK-STAT
A cell surface receptor signaling pathway in which ligand binding causes the receptor to dimerize, bringing the receptor-associated JAKs into close proximity. The JAKs then phosphorylate and activate each other on tyrosine residues.This leads to the activation of associated STAT protein, causing the STATs to dissociate from the receptor, translocate to the nucleus. The pathway ends with regulation of target gene expression by STAT proteins.
Identifier: GO:0007259
Synonyms: JAK-STAT signal transduction; receptor signaling pathway via JAK-STAT
Parent terms: is a cell surface receptor signaling pathway via STAT
